Organism: Homo sapiens
Source: Harmonizome dataset Pathway Commons Protein-Protein Interactions
Set type: interacting protein
Association: protein-protein associations from low-throughput or high-throughput protein-protein interaction data
Measurement: association by data aggregation

Genes (1):
PRSS1

Gene list: SPINK5
serine peptidase inhibitor, Kazal type 5. This gene encodes a multidomain serine protease inhibitor that contains 15 potential inhibitory domains. The inhibitor may play a role in skin and hair morphogenesis and anti-inflammatory and/or antimicrobial protection of mucous epithelia. Mutations may result in Netherton syndrome, a disorder characterized by ichthyosis, defective cornification, and atopy. Multiple transcript variants encoding different isoforms have been found for this gene. [provided by RefSeq, Jul 2008] (NCBI Entrez Gene Database, 11005)
Link: http://www.ncbi.nlm.nih.gov/gene/11005
